# intellectual developmental disorder, X-linked 58

Organism: Homo sapiens
Source: GenCC gene-disease validity submissions

Genes (1):
- TSPAN7 (tetraspanin 7): strong (x-linked, Labcorp Genetics (formerly Invitae)) PMID:10655063 PMID:12070254; definitive (x-linked, G2P) PMID:10449641 PMID:10655063; moderate (x-linked, PanelApp Australia) PMID:10449641 PMID:10655063

Identifier: MONDO:0010266
